# uterine endometrium

Organism: Homo sapiens
Source: Harmonizome dataset TISSUES Text-mining Tissue Protein Expression Evidence Scores
Set type: tissue
Association: protein-tissue associations from automated text-mining of biomedical literature
Measurement: association by text-mining

The mucous membrane lining the uterus. (BRENDA Tissue and Enzyme Source Ontology, BTO_0001422)

Genes (1647):
PGR, ESR1, PAEP, TP53, KRT14, MLH1, PTEN, MSH2, IGFBP1, HOXA10, GNRH1, KRT5, PGF, OXTR, PCNA, IVL, ESR2, CD3E, PTCH1, MSH6, SCGB1A1, PTGS2, EGFR, AMACR, CDH1,
HSD17B1P1, PMS2, KRT7, MMP2, CDKN2A, FLG, ERBB2, KRT10, JAZF1, IGF1, PRL, AR, HRAS, SHBG, AKR1C3, MMP9, KRAS, KRT8, RB1, NRAS, NCAM1, FN1, MKI67, KRT20, UNK,
TGFB1, PIK3CA, CD44, PTGES, KRT15, KRT16, KRT4, ARID1A, CCND1, AKT1, MUC1, HOXA11, VEGFA, KRT1, TIMP1, BAX, IL1B, OTP, HSD17B2, ALPP, CTNNB1, ALPG, ALPL, MMP3, MMP1,
LORICRIN, KRT13, SUZ12, TRO, ACP3, INS, GJA1, MMP26, BCL2, TIMP2, SMO, IGFBP3, HBEGF, MMP7, MSH3, PLG, COL7A1, ITGA6, SULT1E1, KLF9, FGFR2, CSH1, KLK3, MIB1, CD34,
FLT1, TNF, IL11, CXCL8, MTOR, CSH2, IL1A, FGF7, PTGER4, FGF2, SHH, IGFBP2, WNT7A, IFI30, CASP3, TIMP3, CD68, FASLG, TROAP, KRT18, IL6, HSD17B1, TGFB2, PLAU, PTGS1,
CYP1B1, SLPI, SDC1, KRT17, JUN, KRT3, TYMP, COL17A1, SLC2A1, NOTCH1, HSD17B6, NUTM2A, TNC, GNRH2, SPP1, TERT, ISG15, CYP19A1, GJB2, FOS, BRCA1, TGFBR2, PROK1, IL1R2, GLI1,
ITGB4, EPM2A, LGALS1, AKR1C1, ANKK1, INHA, KITLG, PMS1, TGFB3, BIRC5, GPER1, DSG3, KRT19, C3, PTGER2, IGF2, LEP, STAT3, AQP3, DSP, CLDN4, CSF1, STS, CDKN1A, LEFTY2,
PLA2G1B, ICAM1, FST, WT1, ITGB1, PRLR, SFRP4, PPP2R1A, HBA1, HBA2, IGF1R, CD4, ISG20, CCL2, EBAG9, ABCG2, MET, DSG2, BNC1, CTSD, ITGA3, NR3C1, FOXO1, KDR, GET4,
LIFR, HLA-G, CYP1A1, SERPINE1, MIF, DNTT, CLEC2A, ARSH, DKK1, DSG1, PDPN, ERBB3, HSD3B1, ENO2, MCAM, KRT34, ITGB3, DSC2, HPR, SERPINA6, ANGPT2, POLE, MMP11, YWHAE, HIF1A,
AREG, LGALS3, IL1R1, NKX2-1, WFDC2, GSTP1, ERBB4, CALD1, LTF, TNS1, REEP5, DSC3, MEAF6, NUTM2B, CHRFAM7A, PAPPA, ACTG1, RSAD2, GNRHR, SLCO2A1, HLA-C, THBS1, MMP14, BSG, EZHIP,
L1CAM, HMGA2, CSF1R, PTGES3, PTGES2, ZC3H7B, ANGPT1, CD9, NID1, ACTB, NR5A1, SEBOX, SERPINB1, CD79A, NGFR, MUC5B, BRCA2, CALCA, PIP, LEPR, RASSF1, NGF, F3, JUP, IGFBP5,
GAPDH, CFTR, GLI2, DES, BCL2L1, IFNA1, HPGD, OCLN, CRH, FGF1, JAG1, VWF, CDKN1B, MBTD1, CDK4, DNMT1, KRT12, RXFP1, LPAR3, CLDN3, SULT2A1, IGFBP6, CDK2, ELP1, DNMT3B,
CDX2, CRABP2, CBR1, HP, MDM2, TLR4, CCNE1, HSPA4, IRF1, NOS3, MME, S100G, TJP1, BYSL, ALB, FGFR1, NR2F2, POMC, ANXA2, CSF2, PAX8, HPSE, MUC4, PHF1, DNAH8,
CDH2, ADM, PROM1, CD55, ZEB1, GSTA3, GSTA4, GSTA2, SELL, CALB2, BMI1, MFGE8, GSTA1, F8, B3GAT1, CCNB1, S100A2, S100A6, TGM1, SOX2, FBXW7, CLDN1, AMFR, CLDN7, PAX2,
AMHR2, HTRA1, CD82, PKP1, CTSB, MNX1, PTPRC, TP63, EMX2, CEACAM1, WNT16, EPCAM, IRF2, NES, ETV5, FBLN1, S100P, MAP9, GRP, MLANA, NCOA3, CHGA, RNASEH2A, GJB5, F2R,
FSCN3, THY1, AQP5, ETS1, FHIT, OVGP1, IPO13, PSG9, VCL, SFN, SMAD2, ITGAV, PROKR1, FSCN2, MCM7, AHR, DNMT3A, PTCH2, MMP13, FGF10, SERBP1, NCOA2, STAT1, HSD11B1, ITIH2,
CTSL, CA2, NODAL, EZR, FTH1, XIAP, ASCL1, FAU, S100A4, FTL, MMP10, AFP, EIF4EBP1, THEMIS2, COMT, TF, PPARG, KRT86, ITGB6, VEGFC, EMP2, INSR, FGF9, PTGFR, ITIH1,
VDR, SYP, CXCL12, IL15, CD86, SRC, UCN, ITGA4, ADIPOR2, ITGB8, GFAP, MAPK3, TNFRSF1A, IDO1, CRHR1, SOD2, PIK3R1, ERRFI1, KRT81, IL11RA, MIR145, WNT5A, NME1-NME2, SPRR3, FOXJ1,
FZD6, SLC7A5, E2F4, FOXP2, ALOX15B, TMEM80, OLFM1, HSP90AA1, ITGB7, EDN1, CXCL14, MLH3, FSCN1, TYR, ENO1, KLF4, ODC1, TMCC2, CXCL10, CD69, ANXA5, PYGB, PLAT, PYGL, FSTL3,
IKBKG, CSTA, IL2, ADIPOR1, HDAC9, PYGM, KLRD1, DCN, PTHLH, APOD, NME2, CASP8, VIM, SST, FUT4, BGN, PRF1, BCOR, ITGA9, SLC7A2, SKP2, SDF4, LAMC2, KRT2, ESRRA,
IHH, KNL1, PGRMC1, GATA3, TLR1, MMUT, JAK2, HNF4A, NCOR1, TSPO, IL6ST, LHCGR, IGF2BP3, DECR1, CTSS, RNF183, FASTKD1, CLDN11, STAR, ZSWIM4, CD24, LPAR1, GSK3B, DNM2, LAMB3,
NCOA1, ITGA5, HSD11B2, SMAD4, EIF4E, SFRP1, KRT6A, HDAC2, IFI27, XPA, PTAFR, HPGDS, CCN2, MMP16, SLC5A1, PLA2G4A, CDH11, LGALS9, TCF23, DSC1, ITGA2, HHIP, CCL14, CDH13, HMGN1,
CYP2D7, PKP3, PGRMC2, LINC03124, IFNA2, GLI3, LUM, ITIH3, EPHA1, CALM3, LAP3, CALM2, EPHA2, CALM1, ANPEP, CYP2D6, CCN1, RHEX, TOR4A, RLIG1, FAM171A1, SGPP1, ANXA4, WNT11, OGFR,
NPS, SLC2A14, NAPSA, TFF3, B2M, RASA4, USP18, LGMN, TAGLN, GSTT4, GSTT1, PCLAF, MBD4, PDGFRB, SMUG1, GSTM1, AQP8, SLC38A11, EPSTI1, TFRC, VCAM1, CHTF18, GLB1, GUSB, CD109,
MX1, GHR, H3-7, TAP1, MYC, SP3, CD46, ITGB2, H3-3B, H3-3A, IL1RAP, HSPD1, MIR203A, HEATR6, LEF1, KRT35, MUC16, TGFBR1, NANOG, VCAN, HDAC1, AKR1C2, POLD1, DUSP2, CA3,
LGR4, PIDD1, MED12, MSN, MAML2, PHLDA1, CSN1S1, DST, FOLR1, RALA, GRIK4, CLDN18, S100A11, AQP1, TLR2, IGF2R, KLF5, PDGFRA, SDC2, RBM43, S100A9, CD163, ANXA1, SERPINB6, DLL1,
TNFSF10, JAG2, FOXA2, SKP1, WNT2, HOXD10, IFNAR1, IL1RN, GNAT3, SERPINC1, MUC2, MMP19, CD151, LPAR2, BST2, STAT2, PARP1, ETS2, GNG5, BGLAP, FASN, IDH2, MMP25, HYAL2, CTBS,
ESRRG, KRT32, ASPH, TINAGL1, MEP1B, LYPD3, SPARC, TLR3, RARS1, C4BPA, RBP1, LGALS7B, S100A1, IFNAR2, NOTCH2NLA, MXRA7, GH1, CALB1, MCM8, NUDCD2, NOTCH2, KRT9, UBA52, SPC25, IFNG,
STK11, ITGB5, IL18BP, HLA-B, FANCB, BRS3, PTGER1, TAC1, CD209, SCGB2A2, CXCL1, CXCR1, CTSH, KNG1, EIF3A, TRIM27, CASP14, RPL12, KLK1, EFNA1, PSG8, TLR7, NOG, TGM2, TIMP4,
ESRRB, S100A7, ADAMTS1, NFKB1, CHFR, IDH3G, MYH11, STRA6, SNAI2, COPZ2, DEFA5, PLOD2, KIT, EZH2, GJB3, LAMB2, SP1, CCR5, POU2F3, PTGER3, HLA-A, APOA1, LGR5, PPARD, NOTCH4,
SLC24A3, FGFR3, SOCS3, TSC2, SPRR1B, IFNA17, S100A8, CGRRF1, IRS1, IDH3A, DEPP1, RXRB, RIGI, LYZ, C2CD4B, CYLD, AHSG, IGFBP7, AKR1B1, NPY, B3GALNT1, MCM2, CCNG1, BMP2, HSD3B2,
CCND3, ECM1, HOXA9, G6PD, ESAM, SRY, IRF9, PXN, RAG2, IL15RA, GALNT6, PPIG, CSPG4, IL18, PTGIS, GRN, BMP4, ANOS1, PTGDR2, IDH3B, RUNX3, TNFRSF1B, CHEK1, ZNF154, PLXNB1,
SYNE2, CEP85, F2RL1, SNX7, PELP1, ZHX2, CXCL11, GZMB, EREG, TCEAL4, CASP5, C1QBP, CXCR3, HAS3, ZNF396, SMAD3, AXIN2, ZMYND10, MUC6, SSTR1, HNF1B, CXCL5, PI3, LNPEP, SLC2A4,
AMD1, SLC1A4, POLR2G, BTC, MIR183, CCL20, PSCA, PAX6, SERPINB2, FOXP3, H2AX, FOLH1, LONP1, DLL4, NXPH3, CRHR2, HGF, RHCG, BAK1, KLF12, STMN1, KRTAP11-1, HERC6, SLC7A8, SLC39A10,
CYP26A1, SUSD2, CGB3, ITGA1, SLITRK4, AQP7, RPL19, CGB8, CYP2B6, MDK, LRIG1, POLL, MIR21, TRIP12, NMI, HSPA8, DKK3, CLCA2, NUMB, CNOT11, NFKBIA, FZD5, AMH, ZNFX1, TLR5,
ADCY2, SULT1A1, CLDN10, SLC2A3, JUND, SERPINA4, GNLY, ALDH1A1, SAMD9, AQP2, PLA2G4C, CASP9, STOX1, SELE, TCF4, RPSA, FAM53B, KLK6, NDUFS4, DIP2B, LGALS7, P2RY2, TWIST1, IL10, DMBT1,
AKT2, CDC26, DICER1, AGRN, ITIH4, ATP12A, SRD5A1, CTNNA3, CRP, ALDH1A3, PTH, ABCA12, ENPP2, ATP4A, RXRA, TP73, IL22RA1, AQP10, CD40, EDNRA, SPHKAP, MGP, MUC7, AVP, SLC1A1,
SPOCK2, TRPV1, AGTR2, REN, UPK3A, NNMT, FOXO4, RAB11FIP1, CDK6, FLT4, CLDN6, CTNNA1, TARBP1, RARB, FLNB, CDC42SE2, NT5E, WNT10B, H2BC11, RUNX1, CA12, ZEB2, NFIB, DHRS3, SSTR4,
PZP, RPL27, PTGIR, MYL9, KLF11, SEC16A, GHRH, COL4A1, HES1, PLK1, CREBBP, SLC38A7, GALNT17, NR3C2, CAV1, CXCR2, KLK4, BCO1, PLIN2, TACSTD2, NCR1, SRSF11, DCC, TXN, ATAD5,
INHBA, TFAP2A, TLR9, GABARAPL1, CEACAM6, DDR1, HES5, OAS1, NTF4, DEFB4A, NUDT16, KRT33B, LRP5, MITF, ASTE1, MSMB, CD59, SLC38A6, F2, ERCC5, PLA2G6, CA9, WNT7B, BAG1, P4HB,
SLC2A12, LGALS3BP, RPS6KC1, CTNND1, RXFP2, SDCBP2, GPX3, UGT2B17, MSX1, HOXB7, CDKN1C, ATP2B1, CGB5, EPB41L4B, TFF1, CNN1, SNHG29, RMDN3, MC1R, ROBO1, TBX1, ACP7, CCL5, CRHBP, CCL8,
GNRHR2, KDM1A, ATM, BCAM, ABO, DUSP6, CD36, CAPS, CX3CL1, IFIT1, DNAJC17, PARD6B, HEY1, WNT1, GLYCAM1, AURKB, QSOX2, PTPN11, BARD1, SERPINA3, CAT, CXCL9, YWHAZ, HERC5, PSPHP1,
SCARB2, DTX3L, FABP5, SLC30A6, GHRL, CCNE2, HOXA13, MSLN, FBXL7, LRP2, TOX4, RDX, RAD51, AKR1C4, HSD17B3, CST6, SPAG11A, CHRNB1, RBMX, SFXN3, SRSF2, STOML2, GDF15, NRP1, TRIM25,
CISH, ASCL2, JAK1, DAG1, PPP1R12A, SLC22A23, TMPRSS2, SERPINB4, FOXA1, GSN, SSTR5, PPARA, EDN3, DDX1, SSTR3, AZGP1, NOTCH3, SNORA25, VIP, CCNB2, RPS6, IFNA21, CTSZ, COL18A1, FKBP4,
MAPK1, BBS1, RELA, SPAG17, HPD, TFDP1, ST14, GBP2, CDH3, CRABP1, PAM, SLC35A2, PAK1, PKM, CALCRL, WNT2B, FGF3, LIF, HELZ, SLC1A5, NFIA, CREB1, UBL7, KAT2B, SLC16A1,
DNASE1, CCR2, SPINT1, CCR1, SCARB1, VPS11, OLFM4, ELANE, KLK7, CTSC, KCNJ10, SOX15, SUMO2, NAALADL2, KRT38, ASAP3, ARID5B, S100A12, ARNT, MMP12, BUB1, SOX9, PAF1, NID2, SPAG11B,
PARD6G, ATP1B4, FREM2, RPS6KB1, IFNGR1, KLF10, SFRP2, ECE1, FOLR2, CRNKL1, CCL27, STAT5A, TUBB4B, RPRD1B, HOXD11, MIR186, HTRA4, GPR101, ATP5PD, FZD10, HOXC10, OAS2, RPL29, HOXC11, AKT3,
HSPA9, TCEAL7, ATP5MC2, CCT6A, BHLHE41, CHMP1A, MACROD1, DDX3X, OTUB1, RAB6A, AHSA1, MIR96, MIR98, EIF2AK3, DFFA, GCC1, RCAN1, RPL22, OXA1L, BCKDHB, PBX3, DAP, BAD, THOP1, ERVFRD-1,
HOXB2, PBX2, GAB1, CDC42SE1, G0S2, ANTXR2, COL16A1, MEIS2, SPRY4, TAPBP, CENPF, ZNF347, OR2AG1, ADAMTS3, TNFAIP2, CDK8, KLF15, GLO1, EPM2AIP1, HSP90B1, HDAC3, MADCAM1, CYP2R1, HNRNPF, ADAMTS2,
TTPA, ARHGAP19, RBMS2, DHRS2, CLDN14, HINT2, CYP24A1, RPS23, SCGB1D1, RCVRN, FBXW8, MT1E, JPH4, AGR3, NUPR1, MIR22, GHSR, ZMPSTE24, KRT31, TCHHL1, TAF1L, ACBD3, KRT85, MFSD1, GAP43,
EBF4, NEUROG1, HCST, SLC22A16, MAPKAPK3, CSTL1, PIN4, ST6GALNAC2, ROPN1, RABAC1, ARL5B, NR1I2, MED30, RPP40, SPRR1A, TRAIP, HIF1AN, CCNA2, CASP7, NOP56, BTG2, ENPEP, CGN, NUP50P1, HES6,
ACVR1B, MUC21, ST7L, HOXC13, KANK2, COTL1, H1-4, NUP50, ERV3-1, NUP93, LATS1, TP53AIP1, DEK, EPB41L5, PDLIM7, ESF1, WAS, CD160, LAMA3, KCNIP4, SOX4, ARHGEF1, HPN, PHKA2, SGCZ,
LLGL1, PANX3, RNF144B, APLP2, TBATA, BIRC3, TKTL1, SLC12A2, GPR19, HOXC4, CNTLN, KDM7A, RPL9, GJB6, POGLUT1, TAF2, EPB41, MOAP1, XPC, WWC1, DDB1, GPR18, CHRNA3, EGLN1, KLRC1,
ACOX2, ASTN2, MIR100, GPHRB, ECHS1, DAB2IP, SPRR2A, FUT7, FREM3, PUM1, ROR2, MMRN2, KCNH6, TOM1L1, ITGA10, SMNDC1, HLA-E, HNRNPK, CASR, BCAR3, PDGFRL, GPHRA, PANX2, ATP11A, SIN3A,
MTA1, FKBP15, SEMA4B, KLF13, ZFHX3, LOX, GJA8, AQP4, MIA3, PLOD1, SUFU, TNFRSF10B, RPL23A, RNGTT, SAP30, AKTIP, RPTN, MED10, KRT36, SCGB3A2, PLEC, RNF139, RAPGEF4, RER1, SPAST,
CYP4F8, PARD6A, TRIM2, MAPK9, AMOTL2, CLIC4, KCNN4, NRIP1, PKD1L3, ERCC2, AMIGO2, GPM6B, LMAN1, CSDC2, CTAG1A, HRNR, DKK4, SEMG2, SGK1, ABCA5, NOP53, ZNF84, SCGB3A1, NKX2-8, AKT1S1,
PLCB2, CUBN, CACYBP, LDB1, CRISPLD2, MYO10, RETSAT, MCM4, NUTM1, TDRD6, MAPK8IP2, TFAP2C, LFNG, DDB2, ATP1B2, CTAG1B, KPNA2, SH3GLB1, ADAM10, LRRC26, EIF2AK2, EPB41L3, MRPL1, ENDOU, ECI2,
PPIA, RAB25, NPY5R, AXL, GJB1, LGALS13, PHYH, WARS1, FSTL1, IFI35, TYK2, RAPGEF3, EIF5A, STC2, SNORA29, IGKV1D-42, PPP2R2C, FURIN, TMPRSS11D, RBX1, LPAR6, STC1, DSCAML1, WNT8B, BIRC2,
CEBPB, BBS2, TRPM2, FBLIM1, ESCO2, CBX4, GNA12, TAF1, IL5RA, IFITM3, MMP24, MAP2K7, COL13A1, PCCA, SERPINB7, MECP2, A2M, S100A13, SMTNL1, TAB1, SAE1, MCL1, MAVS, ERF, CAPN7,
CLU, MRGPRX2, PIAS1, PIK3CB, MAGT1, STOM, MIPEP, ADAMTS8, CHSY1, SH3GLB2, NPTX1, MCOLN1, IFIH1, WNT3, TXNL1, MATN1, BCL2L11, NME1, BBC3, CHSY3, ITGAX, POSTN, GNG8, ALDH1A2, DPP6,
PLD1, HEXD, GRPR, ERAP1, CENPB, PSAP, CXCL6, ACP2, HOXB4, TGM3, OVOL2, MCM3, SLC2A8, RPS6KB2, TEAD1, RND3, RBP2, CSK, ZC3H12D, LAMB1, RPS6KA5, PAX4, TBK1, RBMS1, PDE4C,
RASSF10, ACVR2A, NUMBL, NRG3, PSIP1, NMBR, ARRB2, MAP2K4, SERPINB13, MBD2, TMBIM6, BHLHE22, E2F6, GAN, PDE4D, DVL1, ERVW-1, HAND2, CCL25, HMGN2, RACGAP1, COL3A1, MRE11, PCBP1, AKR1B10,
HMBS, USF2, CLDN8, CD22, FOSB, PER2, BMAL2, FZD2, ACADM, FOSL1, PLSCR1, SMARCA5, IL2RG, ID3, CES1, VANGL2, PLCH2, ARRB1, TYRP1, LAMC1, SNX9, PCBP2, SNRPA1, MEGF6, TJP2,
MAFB, ATF3, HNRNPD, PLPP3, TMEM45A, PIBF1, PTPN13, NAV3, CDSN, AK2, UGT2B15, KRTDAP, ST3GAL1, PALS1, CDKN2B, ILK, STAU2, KRT33A, PPA2, CBX3, TPM1, IL22, UCN2, GSTM3, CST3,
SLC2A11, TYROBP, PPL, CYTIP, RFX3, CCL13, GREM1, CIB1, CDH10, TRERF1, MAP4, NEUROD1, TLE5, PLA2G7, TRAF3, MCM5, CAMK2B, LY75, SENP3, PPARGC1A, USF1, CSTB, MYO3A, TRIM29, DSEL,
ACE, CDC25A, KCNA5, CARD14, CYP11A1, GREB1, RASD1, PTBP3, BMF, TPM4, GJC1, TCHH, PKP2, ARF6, PLAG1, CLCN3, GOLM1, PLEKHM3, KRT37, STXBP3, PANX1, DPP4
